Phenotype: Hypoplastic iris stroma
Species: Homo sapiens
Database: Human Phenotype Ontology gene annotations
Description: Underdevelopment of the stroma of iris.
Identifier: HP:0007990
Synonyms: Hypoplastic iris stoma; Iris stromal hypoplasia; Underdeveloped iris stroma
Parent terms: is a Hypoplasia of the iris

Genes with this phenotype in their diseases (8):
- CHN1 (chimerin 1): Duane retraction syndrome (ORPHA:233, occasional)
- FOXC1 (forkhead box C1): anterior segment dysgenesis 3 (OMIM:601631, 2/5)
- MAFB (MAF bZIP transcription factor B): Duane retraction syndrome (ORPHA:233, occasional)
- MITF (melanocyte inducing transcription factor): Waardenburg syndrome type 2A (OMIM:193510)
- PAX3 (paired box 3): Waardenburg syndrome type 1 (OMIM:193500)
- PAX6 (paired box 6): Autosomal dominant keratitis (ORPHA:2334, frequent)
- PITX2 (paired like homeodomain 2): anterior segment dysgenesis 4 (OMIM:137600, very frequent)
- SALL4 (spalt like transcription factor 4): Duane retraction syndrome (ORPHA:233, occasional)
